GO term: LUBAC complex
Species: Gallus gallus
Database: Gene Ontology annotations
Description: A ubiquitin ligase complex that catalyzes linear head-to-tail polyubiquitin conjugation on its targets. In human the complex consists of RBCK1, RNF31 and SHARPIN, and has an MW of approximately 600 kDa, suggesting a heteromultimeric assembly of its subunits. LUBAC stands for Linear Ubiquitin Chain Assembly Complex.
Identifier: GO:0071797
Parent terms: is a ubiquitin ligase complex
Aspect: cellular component
Evidence codes: IEA electronic annotation

Genes annotated directly (3):
- A0A8V0XMN9: part of, IEA
- OTU (deubiquitinase with linear linkage specificity): colocalizes with, IEA
- SHARPIN (SHANK associated RH domain interactor): part of, IEA
